NR2F1 (nuclear receptor subfamily 2 group F member 1)
Homo sapiens, ChEA3 tissue library, other lower GI

Content: genes co-expressed with the factor in samples of this tissue

Co-expressed genes (300):
PLEKHA4, RAB3IL1, PLAC9, HAND2, GP1BB, APOD, TAFA5, WNT4, SLC2A8, MAP7D3, TCF7L2, EMP3, PTN, SMARCD3, GYPC, PPP1R14A, CFD, CCDC85B, ADISSP, PDE4A, BRINP1, BRF2, CORO2B, EBF1, TCEAL4,
IGFBP2, HOXA10, CCR10, KCNAB3, SERPINF1, TCEAL3, POLR1F, TGFB1I1, HOXD11, CENPO, C1QTNF1, EBF4, PLPP1, CARD9, PROK1, GLIPR2, FXYD1, RBP1, FOXL2, P3H3, NRXN2, CYP21A2, S100A4, TBX2, PDLIM4,
WNT2, DTX1, FABP5, INAFM1, COX7A1, METAP1D, SELENOM, NT5C3B, FNDC4, CHRD, TMEM256-PLSCR3, RP11-231P20.6, PLCD1, S100A6, GPBAR1, ASPHD1, CATSPERZ, TUBB3, NDN, HOXA6, ISLR, FXYD5, APOC1, RPS8, TSPAN4,
COPZ2, RAB34, RAB7B, CCDC184, PALM, SAMD11, EFHD1, TOP1MT, NKD2, GASK1A, KCNK4, ADRA2C, STRA6, LINC02572, OSR2, ZCCHC24, PTH1R, IFI27L2, RAMP1, OLFML3, EVA1B, TCEAL1, LAMC3, EFEMP2, IGFBP6,
FKBP7, KLK8, C2, APOE, RPL10, RARRES2, COLEC11, CALHM2, CYP11A1, PDLIM2, HIC1, OSBPL5, NUMBL, ZNF703, ITGB1BP1, S100A3, GPX8, LMCD1, FAM20A, MFGE8, RPRM, RIN1, MYC, LINGO2, NAB2,
HPSE2, SRRM3, TLE4, CDIP1, GPX7, LY6E, MEDAG, FKBP11, LAG3, EFS, CCDC28B, NIFK, CD248, EVA1C, AC027612.6, GPR161, ZBTB16, RRAS, STMN3, RPL36A, MAGED4B, CXCL13, LRFN4, FHL3, CNTROB,
GLB1L2, CAVIN3, STAR, IL15, MEIS3, SRM, SNX21, FZD2, DNAJC18, PKIG, FBLN2, AP2A1, A1BG, PLPP3, F10, PEMT, RPLP2, PYGM, RTL5, MMP17, GPC1, RPL22L1, PTGDS, IL15RA, CMTM3,
ST6GALNAC4, SLC27A3, CAMK1, PPFIA2, VASN, APBB1, MAPK12, NKAIN3, TWIST1, PRSS21, BPIFA2, GDPD5, SLC15A3, SEC61B, NXN, ABCC8, BMP1, CDKN2C, PCOLCE, MARVELD1, RFTN1, PCBP4, PROCR, TMEM59L, TREH,
RARG, TMEM158, VAMP5, HHIPL1, CLEC3B, ANKRD13B, GFM1, HOXA3, YBEY, PCDHGC3, TMEM204, C1R, RTN2, TMEM200B, ZBTB46, TCEANC2, FBLN7, IFITM2, SYNGR1, GSG1L, UBE2L6, HAUS7, CZIB, SNHG32, PTMS,
FAH, SIX5, NPW, THG1L, DLGAP4, GRIA3, P3H2, RNF25, TUBG2, CDC42EP1, GPR153, NEFH, TRIP6, AL589743.1, KRT10, IFITM3, NR2F2, APBA2, AEBP1, CDC42EP2, CES1P1, IFITM1, PODNL1, TP53, CTD-2192J16.22,
REXO2, NAT14, HAAO, PNMA6A, RP11-296A18.5, ARID5A, AIP, REM1, CYB561A3, NRM, COX4I2, HCFC1R1, TMEM42, PPIC, EXOSC5, IFFO1, GSTM5, PRAF2, TTLL1, PINLYP, CUEDC2, DOLK, KIF26A, RGS16, SYTL4,
SSBP4, NCDN, FCGR2A, AC016739.2, TSPAN9, ENG, RP11-452G18.2, RTL8C, FAHD2B, RPS12, CNRIP1, CCS, ZYX, HTR2A, ROR2, ALKBH2, RPS15A, EXOSC7, SCARA5, CLIP3, SLC26A10P, IP6K3, SERPINH1, ABHD1, GPSM1
